# adiponectin-activated signaling pathway

Organism: Mus musculus
Source: Gene Ontology annotations
Aspect: biological process
Evidence codes: IBA biological aspect of ancestor; IDA direct assay; IEA electronic annotation; IMP mutant phenotype; ISO sequence orthology; ISS sequence or structural similarity

The series of molecular signals initiated by adiponectin binding to its receptor on the surface of a cell, and ending with the regulation of a downstream cellular process, e.g. transcription.

Genes annotated directly (9):
- Appl1 (adaptor protein, phosphotyrosine interaction, PH domain and leucine zipper containing 1): involved in, ISS; IEA; ISO
- Slc27a1 (solute carrier family 27 (fatty acid transporter), member 1): acts upstream of or within, IMP PMID:20667975
- Adipoq (adiponectin, C1Q and collagen domain containing): involved in, IEA; ISO
- Adipor2 (adiponectin receptor 2): acts upstream of or within, IDA PMID:12802337 | involved in, IMP PMID:24742672; IBA; IEA; ISO
- Csnk2b (casein kinase 2, beta polypeptide): involved in, IEA; ISO
- Appl2 (adaptor protein, phosphotyrosine interaction, PH domain and leucine zipper containing 2): involved in, IMP PMID:19661063
- Prkaa2 (protein kinase, AMP-activated, alpha 2 catalytic subunit): involved in, IEA; ISO
- Acsl1 (acyl-CoA synthetase long-chain family member 1): acts upstream of or within, IMP PMID:20667975
- Adipor1 (adiponectin receptor 1): acts upstream of or within, IDA PMID:12802337 | involved in, IMP PMID:24742672; IBA; ISO; IEA

Identifier: GO:0033211
Synonyms: adiponectin-mediated signalling pathway
Parent terms: is a hormone-mediated signaling pathway; is a cytokine-mediated signaling pathway
